GO term: TORC1 complex
Species: Aspergillus nidulans FGSC A4
Database: Gene Ontology annotations
Description: A protein complex that contains at least TOR (target of rapamycin) and Raptor (regulatory-associated protein of TOR), or orthologs of, in complex with other signaling components. Mediates the phosphorylation and activation of S6K. In Saccharomyces, the complex contains Kog1p, Lst8p, Tco89p, and either Tor1p or Tor2p.
Identifier: GO:0031931
Synonyms: nutrient sensitive complex; rapamycin and nutrient-sensitive TOR complex; TOR complex 1; TORC 1 complex; TORC1
Parent terms: is a TOR complex
Aspect: cellular component
Evidence codes: IBA biological aspect of ancestor; IEA electronic annotation

Genes annotated directly (4):
- ANIA_01335 (WD40 repeat domain-containing protein): part of, IBA; IEA
- ANIA_08282 (WD repeat protein): part of, IBA; IEA
- ANIA_02070 (uncharacterized protein): part of, IBA
- ANIA_04639 (ubiquitin-binding TORC1 subunit KOG1): part of, IBA; IEA
